5'-(N(7)-methylguanosine 5'-triphospho)-[mRNA] hydrolase activity
Candida parapsilosis CDC317, Gene Ontology annotations

Catalysis of the reaction: a 5'-end (N7-methyl 5'-triphosphoguanosine)-ribonucleoside in mRNA + H2O = a 5'-end phospho-ribonucleoside in mRNA + N7-methyl-GDP + H+.

Identifier: GO:0140933
Synonyms: m(7)GpppN-mRNA hydrolase activity
Parent terms: is a pyrophosphatase activity
Aspect: molecular function
Evidence codes: IEA electronic annotation

Genes annotated directly (1):
- DCP2 (decapping enzyme complex catalytic subunit): enables, IEA
